Organism: Homo sapiens
Source: miEAA, NPInter mature

microRNAs (1):
- hsa-miR-106a-3p

microRNA set: RP11-1069G10.2
